Organism: Macaca mulatta
Source: Gene Ontology annotations
Aspect: biological process
Further genes annotated only to more specific terms: 648
Evidence codes: IBA biological aspect of ancestor; IEA electronic annotation; ISS sequence or structural similarity

Genes annotated directly (2):
- AHI1 (Abelson helper integration site 1): involved in, ISS
- MLC1 (modulator of VRAC current 1): involved in, ISS

Genes annotated directly: involved in, IEA (176):
A0A5F7ZKL9, A0A5F7ZVD9, ACKR4, AFTPH, AGER, AP1B1, AP1G1, AP1G2, AP1M1, AP1M2, AP2A1, AP2A2, AP2B1, AP2M1, AP3B1, AP3B2, AP3D1, AP3M1, AP3M2, AP3S1, AP3S2, AP4B1, AP4E1, AP4M1, APOBR,
BET1, BIN1, CD163, CD163L1, CD320, CD6, CHML, CLBA1, CLN3, CLTA, CLTB, CLTC, CLTCL1, CNIH1, CNIH2, CNIH3, CNIH4, COPA, COPB1, COPB2, COPG1, COPG2, COPZ1, CORIN, DNM2,
ENDOU, ENPP1, ENPP2, FUZ, GAPVD1, GGA1, GGA2, GGA3, GOLPH3, GOLPH3L, GOLT1A, GOLT1B, GOSR2, HPS1, HPS4, IGF2R, ILDR1, ILRUN, INTU, KIF16B, KIF3B, KIF5A, LDLR, LOC695887, LRP10,
LRP12, LRP1B, LRP3, LRP4, LRP6, LRP8, MARCO, MEGF10, MEGF11, MEGF6, MON1A, MON1B, MYO5B, NBR1, NDC1, OLR1, PER1, PICALM, POPDC1, PRG4, PRICKLE1, RAB11A, RAB11FIP3, RAB26, RAB29,
RAB32, RAB38, RABEP1, RABGEF1, RIN1, RIN2, RIN3, RINL, SCARA5, SCARB1, SCARB2, SCARF1, SCARF2, SCFD1, SEC22B, SFT2D1, SFT2D2, SLC41A1, SNX17, SNX27, SPIRE1, SPIRE2, SPTBN1, SPTBN2, SSC4D,
SSC5D, STAB1, STX10, STX11, STX12, STX16, STX17, STX19, STX1A, STX1B, STX2, STX3, STX4, STX5, STX6, STX7, STXBP1, STXBP2, STXBP3, TBC1D20, TBC1D23, TBC1D8B, TFR2, TGFBRAP1, TPCN2,
TRAPPC1, TRAPPC4, TSNARE1, USO1, UVRAG, VAMP1, VAMP2, VAMP3, VAMP4, VAMP5, VAMP7, VAMP8, VLDLR, VPS11, VPS13B, VPS18, VPS33B, VPS41, VPS53, VPS54, VPS9D1, VTI1A, VTI1B, YIPF1, YIPF2,
YKT6

Genes annotated directly: involved in, IEA; IBA (10):
- AP1S1 (adaptor related protein complex 1 subunit sigma 1)
- AP1S2 (adaptor related protein complex 1 subunit sigma 2)
- AP2S1 (adaptor related protein complex 2 subunit sigma 1)
- ARF1 (ADP ribosylation factor 1)
- ARF4 (ARF GTPase 4)
- ARF5 (ADP ribosylation factor 5)
- SCFD2 (sec1 family domain containing 2)
- VPS39 (VPS39 subunit of HOPS complex)
- VPS45 (vacuolar protein sorting 45 homolog)
- ZFYVE27 (zinc finger FYVE-type containing 27)

Genes annotated directly: involved in, IBA (67):
- A0A5F7ZLK1
- AP4S1 (adaptor related protein complex 4 subunit sigma 1)
- ARF6 (ADP ribosylation factor 6)
- ARFGEF1 (ADP ribosylation factor guanine nucleotide exchange factor 1)
- ARFGEF3 (ARFGEF family member 3)
- ARL1 (ADP ribosylation factor like GTPase 1)
- ARL11 (ADP ribosylation factor like GTPase 11)
- ARL14 (ADP ribosylation factor like GTPase 14)
- ARL4A (ADP ribosylation factor like GTPase 4A)
- ARL4D (ADP ribosylation factor like GTPase 4D)
- ARL5A (ADP ribosylation factor like GTPase 5A)
- ARL5B (ADP ribosylation factor like GTPase 5B)
- CYTH1 (cytohesin 1)
- CYTH2 (cytohesin 2)
- CYTH4 (cytohesin 4)
- FBXO8 (F-box protein 8)
- GDI1 (GDP dissociation inhibitor 1)
- GDI2 (GDP dissociation inhibitor 2)
- IFT27
- IQSEC1 (IQ motif and Sec7 domain ArfGEF 1)
- IQSEC2 (IQ motif and Sec7 domain ArfGEF 2)
- IQSEC3 (IQ motif and Sec7 domain ArfGEF 3)
- KIF1A (kinesin family member 1A)
- KIF1B (kinesin family member 1B)
- KIF1C (kinesin family member 1C)
- LOC709254 (ADP-ribosylation factor 4)
- MAPK8IP3 (mitogen-activated protein kinase 8 interacting protein 3)
- PLEKHA3 (pleckstrin homology domain containing A3)
- PLEKHJ1 (pleckstrin homology domain containing J1)
- PSD (pleckstrin and Sec7 domain containing)
- PSD2 (pleckstrin and Sec7 domain containing 2)
- PSD3 (pleckstrin and Sec7 domain containing 3)
- PSD4 (pleckstrin and Sec7 domain containing 4)
- RAB14 (RAB14, member RAS oncogene family)
- RAB17 (RAB17, member RAS oncogene family)
- RAB18 (RAB18, member RAS oncogene family)
- RAB1A (RAB1A, member RAS oncogene family)
- RAB2A (RAB2A, member RAS oncogene family)
- RAB2B (RAB2B, member RAS oncogene family)
- RAB36 (RAB36, member RAS oncogene family)
- RAB39A (RAB39A, member RAS oncogene family)
- RAB39B (RAB39B, member RAS oncogene family)
- RAB4A (RAB4A, member RAS oncogene family)
- RAB4B (RAB4B, member RAS oncogene family)
- RASEF (RAS and EF-hand domain containing)
- SPAG9 (sperm associated antigen 9)
- SYT1 (synaptotagmin 1)
- SYT10 (synaptotagmin 10)
- SYT11 (synaptotagmin 11)
- SYT12 (synaptotagmin 12)
- SYT13 (synaptotagmin 13)
- SYT15 (synaptotagmin-15)
- SYT17 (synaptotagmin 17)
- SYT2 (synaptotagmin 2)
- SYT3 (synaptotagmin 3)
- SYT4 (synaptotagmin 4)
- SYT5 (synaptotagmin 5)
- SYT6 (synaptotagmin 6)
- SYT7 (synaptotagmin 7)
- SYT8 (synaptotagmin 8)
- SYT9 (synaptotagmin 9)
- TMED8 (transmembrane p24 trafficking protein family member 8)
- TRIM23 (tripartite motif containing 23)
- TSG101 (tumor susceptibility 101)
- TVP23A (trans-golgi network vesicle protein 23 homolog A)
- TVP23B
- UEVLD (UEV and lactate/malate dehyrogenase domains)

Genes annotated directly: involved in, IBA; IEA (10):
AP1S3, ARF3, CHM, CRACR2A, JAGN1, LOC106995287, LOC718128, RAB44, TBC1D4, VPS33A

GO term: vesicle-mediated transport
A cellular transport process in which transported substances are moved in membrane-bounded vesicles; transported substances are enclosed in the vesicle lumen or located in the vesicle membrane. The process begins with a step that directs a substance to the forming vesicle, and includes vesicle budding and coating. Vesicles are then targeted to, and fuse with, an acceptor membrane.
Identifier: GO:0016192
Synonyms: vesicle transport; vesicular transport
Parent terms: is a transport; is a cellular process
Child terms with annotated genes: exocytosis (156); receptor-mediated endocytosis (128); vesicle budding from membrane (59); vesicle fusion (77); endosome to lysosome transport (39); endosomal transport (231); vesicle cargo loading (26); SNARE complex disassembly (3); retrograde transport, plasma membrane to Golgi (1); transcytosis (11); late endosome to vacuole transport (19); Golgi vesicle transport (263); plasma membrane to endosome transport (8); multivesicular body sorting pathway (36); vesicle uncoating (5); caveolin-mediated endocytosis (3); vesicle-mediated cholesterol transport (6); lysosome to ER cholesterol transport (5); vesicle-mediated transport to the plasma membrane (117); neurotransmitter receptor transport postsynaptic membrane to endosome (2); vesicle-mediated transport in synapse (119); mitochondrion-derived vesicle mediated transport (2)
